Binucleate MP:0003708
Mus musculus, Enrichr library MGI Mammalian Phenotype Level 4 2024

Set type: genes associated with a phenotype
Resource: http://www.informatics.jax.org/

Genes (9):
- Ctnnd1 (catenin delta 1)
- Birc5 (baculoviral IAP repeat-containing 5)
- Glrx3 (glutaredoxin 3)
- Katnb1 (katanin p80 (WD40-containing) subunit B 1)
- Nek7 (NIMA (never in mitosis gene a)-related expressed kinase 7)
- Fzr1 (fizzy and cell division cycle 20 related 1)
- Daxx (Fas death domain-associated protein)
- Slc4a1 (solute carrier family 4 (anion exchanger), member 1)
- Pfn1 (profilin 1)
